# complement deficiency

Organism: Homo sapiens
Source: Harmonizome dataset DISEASES Text-mining Gene-Disease Association Evidence Scores
Set type: disease
Association: gene-disease associations from automated text-mining of biomedical literature
Measurement: association by text-mining

A primary immunodeficiency disease that is the result in a mutation of a gene encoding one of the thirty complement system proteins, produced predominantly in liver, which function to defend against infection and produce inflammation. (Human Disease Ontology, DOID_626)

Genes (99):
C5, SERPING1, CFP, KNG1, C3, C1S, C1R, F12, C5AR1, CR1, C4A, C7, MASP2, KRTAP10-9, PRCP, MASP1, KLKB1, SERPINA4, FCN3, ACE, MBNL3, C8B, DYNC1I2, C2, CR2,
MBL2, BPIFA2, AP2M1, C3AR1, CD55, CFB, DCLK3, DNPH1, CFH, HERC2, KRT1, CFI, GZMH, C5AR2, C4B, CD2BP2, B4GALT1, S100B, NFATC2, C1QBP, F11, FCN2, C1QA, CD79A, PLCH2,
SERPINF2, LDLR, CYS1, IRAK4, RAPGEF1, HSP90AA1, BDKRB2, HLA-DRB1, RDH11, FCGR3A, CYP21A2, CLEC3A, SERPINB1, CLEC2B, APEH, SH2D1A, IFNGR1, CLEC10A, ALB, FCGR2B, INA, TNFRSF18, H2AC20, H2AC18, H2AC19,
ITGAE, HSPG2, NR1H4, NPPB, CD46, PFDN4, NFATC3, KLK1, WDFY2, CD19, IL1B, CTSG, PIGA, CD4, CD27, PDGFB, PER1, SELL, GOT1, FGD1, CMA1, GOT2, CP, HLA-DQA1
